# coproporphyrinogen oxidase activity

Organism: Escherichia coli K-12
Source: Gene Ontology annotations
Aspect: molecular function
Evidence codes: IBA biological aspect of ancestor; IDA direct assay; IEA electronic annotation; IMP mutant phenotype

Catalysis of the reaction: coproporphyrinogen III + 2 H+ + O2 = 2 CO2 + 2 H2O + protoporphyrinogen IX.

Genes annotated directly (3):
- hemF (coproporphyrinogen III oxidase): enables, IDA PMID:12975365; IMP PMID:12975365; IEA; IBA
- hemN (coproporphyrinogen III dehydrogenase): enables, IEA
- hemW (heme chaperone HemW): enables, IEA

Identifier: GO:0004109
Synonyms: coprogen oxidase activity; coproporphyrinogen-III oxidase activity; coproporphyrinogenase activity
Parent terms: is a oxidoreductase activity, acting on the CH-CH group of donors, oxygen as acceptor
